# Brain ischemia

Organism: Homo sapiens
Source: Enrichr library Jensen DISEASES
Set type: genes associated with a disease
Resource: http://diseases.jensenlab.org/

Genes (35):
- AQP4 (aquaporin 4)
- BDNF (brain derived neurotrophic factor)
- CASP3 (caspase 3)
- CLDN5 (claudin 5)
- DCX (doublecortin)
- DLG4 (discs large MAGUK scaffold protein 4)
- EIF2S1 (eukaryotic translation initiation factor 2 subunit alpha)
- FOS (Fos proto-oncogene, AP-1 transcription factor subunit)
- GFAP (glial fibrillary acidic protein)
- GRIK2 (glutamate ionotropic receptor kainate type subunit 2)
- GRIN2A (glutamate ionotropic receptor NMDA type subunit 2A)
- ICAM1 (intercellular adhesion molecule 1)
- IL1B (interleukin 1 beta)
- IL6 (interleukin 6)
- KCNK13 (potassium two pore domain channel subfamily K member 13)
- KCNK4 (potassium two pore domain channel subfamily K member 4)
- MAP2 (microtubule associated protein 2)
- MAP3K11 (mitogen-activated protein kinase kinase kinase 11)
- MAPK10 (mitogen-activated protein kinase 10)
- MMP9 (matrix metallopeptidase 9)
- NES (nestin)
- NOS1 (nitric oxide synthase 1)
- NOS3 (nitric oxide synthase 3)
- RBFOX3 (RNA binding fox-1 homolog 3)
- S100B (S100 calcium binding protein B)
- SLC1A2 (solute carrier family 1 member 2)
- SLC24A1 (solute carrier family 24 member 1)
- SLC24A2 (solute carrier family 24 member 2)
- SLC8A1 (solute carrier family 8 member A1)
- SLC8A2 (solute carrier family 8 member A2)
- SLC8A3 (solute carrier family 8 member A3)
- SUMO2 (small ubiquitin like modifier 2)
- TNF (tumor necrosis factor)
- WDTC1 (WD and tetratricopeptide repeats 1)
- XK (X-linked Kx blood group antigen, Kell and VPS13A binding protein)
